Organism: Homo sapiens
Source: miEAA, GO Annotations indirect mature

microRNAs (209):
hsa-let-7a-5p, hsa-let-7b-5p, hsa-let-7c-5p, hsa-let-7d-5p, hsa-let-7e-5p, hsa-let-7f-5p, hsa-let-7g-5p, hsa-let-7i-5p, hsa-miR-106b-5p, hsa-miR-10a-5p, hsa-miR-10b-5p, hsa-miR-1184, hsa-miR-1226-3p, hsa-miR-125a-3p, hsa-miR-125b-5p, hsa-miR-1273h-5p, hsa-miR-1276, hsa-miR-1292-5p, hsa-miR-1296-5p, hsa-miR-1305, hsa-miR-130b-5p, hsa-miR-132-3p, hsa-miR-1323, hsa-miR-142-3p, hsa-miR-146a-5p,
hsa-miR-146b-5p, hsa-miR-149-3p, hsa-miR-149-5p, hsa-miR-15a-5p, hsa-miR-15b-5p, hsa-miR-16-5p, hsa-miR-181a-5p, hsa-miR-181b-5p, hsa-miR-181c-5p, hsa-miR-181d-5p, hsa-miR-1827, hsa-miR-183-5p, hsa-miR-18a-3p, hsa-miR-1915-3p, hsa-miR-193b-3p, hsa-miR-193b-5p, hsa-miR-195-5p, hsa-miR-197-3p, hsa-miR-2113, hsa-miR-212-3p, hsa-miR-212-5p, hsa-miR-22-3p, hsa-miR-221-3p, hsa-miR-223-5p, hsa-miR-25-3p,
hsa-miR-296-3p, hsa-miR-30b-3p, hsa-miR-30d-5p, hsa-miR-3155a, hsa-miR-3155b, hsa-miR-3160-3p, hsa-miR-3163, hsa-miR-3170, hsa-miR-3190-5p, hsa-miR-3192-5p, hsa-miR-324-3p, hsa-miR-324-5p, hsa-miR-326, hsa-miR-328-3p, hsa-miR-330-5p, hsa-miR-331-3p, hsa-miR-335-3p, hsa-miR-335-5p, hsa-miR-339-5p, hsa-miR-340-5p, hsa-miR-34a-5p, hsa-miR-34c-5p, hsa-miR-361-5p, hsa-miR-3613-3p, hsa-miR-3674,
hsa-miR-3675-3p, hsa-miR-3689a-3p, hsa-miR-3689b-3p, hsa-miR-3689c, hsa-miR-374a-5p, hsa-miR-374b-5p, hsa-miR-374c-3p, hsa-miR-378a-3p, hsa-miR-378a-5p, hsa-miR-3926, hsa-miR-3927-3p, hsa-miR-3934-5p, hsa-miR-411-5p, hsa-miR-423-3p, hsa-miR-424-5p, hsa-miR-425-3p, hsa-miR-4255, hsa-miR-4262, hsa-miR-4275, hsa-miR-4312, hsa-miR-4418, hsa-miR-4424, hsa-miR-4436b-5p, hsa-miR-4451, hsa-miR-4458,
hsa-miR-4496, hsa-miR-449a, hsa-miR-449b-5p, hsa-miR-4500, hsa-miR-455-3p, hsa-miR-4649-3p, hsa-miR-4682, hsa-miR-4684-5p, hsa-miR-4709-5p, hsa-miR-4722-5p, hsa-miR-4726-3p, hsa-miR-4728-5p, hsa-miR-4729, hsa-miR-4733-5p, hsa-miR-4735-5p, hsa-miR-4757-5p, hsa-miR-4775, hsa-miR-4786-5p, hsa-miR-484, hsa-miR-490-3p, hsa-miR-495-3p, hsa-miR-496, hsa-miR-497-5p, hsa-miR-5010-3p, hsa-miR-505-3p,
hsa-miR-509-3-5p, hsa-miR-509-5p, hsa-miR-520d-5p, hsa-miR-524-5p, hsa-miR-545-3p, hsa-miR-548ac, hsa-miR-548ae-3p, hsa-miR-548ah-3p, hsa-miR-548aj-3p, hsa-miR-548am-3p, hsa-miR-548aq-3p, hsa-miR-548au-3p, hsa-miR-548bb-3p, hsa-miR-548c-3p, hsa-miR-548d-3p, hsa-miR-548h-3p, hsa-miR-548j-3p, hsa-miR-548o-3p, hsa-miR-548p, hsa-miR-548s, hsa-miR-548x-3p, hsa-miR-548z, hsa-miR-5582-3p, hsa-miR-5588-3p, hsa-miR-5680,
hsa-miR-5688, hsa-miR-5696, hsa-miR-570-3p, hsa-miR-579-3p, hsa-miR-590-3p, hsa-miR-595, hsa-miR-6073, hsa-miR-615-3p, hsa-miR-627-5p, hsa-miR-640, hsa-miR-6499-3p, hsa-miR-6507-3p, hsa-miR-652-3p, hsa-miR-655-5p, hsa-miR-664a-3p, hsa-miR-664b-3p, hsa-miR-6735-3p, hsa-miR-6744-3p, hsa-miR-6750-5p, hsa-miR-6764-5p, hsa-miR-6771-3p, hsa-miR-6778-3p, hsa-miR-6779-5p, hsa-miR-6780a-5p, hsa-miR-6785-5p,
hsa-miR-6788-3p, hsa-miR-6790-3p, hsa-miR-6799-5p, hsa-miR-6808-5p, hsa-miR-6815-5p, hsa-miR-6821-3p, hsa-miR-6822-5p, hsa-miR-6831-5p, hsa-miR-6832-5p, hsa-miR-6838-5p, hsa-miR-6840-3p, hsa-miR-6849-3p, hsa-miR-6855-5p, hsa-miR-6865-5p, hsa-miR-6878-3p, hsa-miR-6883-5p, hsa-miR-6890-5p, hsa-miR-6893-5p, hsa-miR-6894-5p, hsa-miR-7-1-3p, hsa-miR-7-2-3p, hsa-miR-7106-5p, hsa-miR-7156-3p, hsa-miR-744-5p, hsa-miR-764,
hsa-miR-7851-3p, hsa-miR-7977, hsa-miR-8081, hsa-miR-877-3p, hsa-miR-92a-3p, hsa-miR-92b-3p, hsa-miR-937-5p, hsa-miR-940, hsa-miR-98-5p

microRNA set: regulation of cell death (GO:0010941)
